abnormal vascular endothelial cell migration
Mus musculus, Mouse Genome Informatics, Mammalian Phenotype annotations of single-gene genotypes

anomaly in the movement of endothelial cell or their precursors to the appropriate location in the body

Identifier: MP:0003544
Parent terms: is a abnormal cell migration; is a abnormal vascular endothelial cell development

Genes whose perturbation gives this phenotype (15):
- Cd151 (CD151 antigen): Cd151<tm1Mhe>/Cd151<tm1Mhe> PMID:17023588
- Ptk2b (PTK2 protein tyrosine kinase 2 beta): Ptk2b<tm1Okig>/Ptk2b<tm1Okig> PMID:17698736
- Hprt1 (hypoxanthine phosphoribosyltransferase 1): Hprt1<tm4(Tek-IGF1R)Geno>/Y PMID:22733797
- Ecscr (endothelial cell surface expressed chemotaxis and apoptosis regulator): Ecscr<tm1Iked>/Ecscr<tm1Iked> PMID:21593423
- Nostrin (nitric oxide synthase trafficker): Nostrin<tm1.1Oess>/Nostrin<tm1.1Oess> PMID:22751148
- Map2k1 (mitogen-activated protein kinase kinase 1): Map2k1<Gt(ROSABetageo)J2Chrn>/Map2k1<Gt(ROSABetageo)J2Chrn> PMID:10209122
- Arhgef4 (Rho guanine nucleotide exchange factor 4): Arhgef4<tm1Taki>/Arhgef4<tm1Taki> PMID:19897489
- Plxnd1 (plexin D1): Plxnd1<tm1Joe>/Plxnd1<tm1Joe> PMID:18992737; Plxnd1<em1Zho>/Plxnd1<em1Zho> PMID:34791216
- Fgf2 (fibroblast growth factor 2): Fgf2<tm1Doe>/Fgf2<tm1Doe> PMID:17071606
- Cd82 (CD82 antigen): Cd82<tm1.1Xaz>/Cd82<tm1.1Xaz> PMID:25149363
- Dock1 (dedicator of cytokinesis 1): Dock1<tm1.1Ysfk>/Dock1<tm1.1Ysfk> PMID:20829512
- Anxa1 (annexin A1): Anxa1<tm1Rjf>/Anxa1<tm1Rjf> PMID:19805119
- Adamts7 (ADAM metallopeptidase with thrombospondin type 1 motif 7): Adamts7<tm1a(KOMP)Wtsi>/Adamts7<tm1a(KOMP)Wtsi> PMID:25712208
- Atp2a2 (ATPase, Ca++ transporting, cardiac muscle, slow twitch 2): Atp2a2<tm1.1Raco>/Atp2a2<+> PMID:24920669
- Otulin (OTU deubiquitinase with linear linkage specificity): Otulin<m3Sapc>/Otulin<m3Sapc> PMID:23708998
